Organism: Homo sapiens
Source: Harmonizome dataset GO Biological Process Annotations 2023
Set type: biological process
Association: gene-biological process associations from curated gene annotations
Measurement: association by literature curation

Genes (150):
SH3GL2, IGFBP3, TESK1, CAV3, PLPP3, NOG, SNCA, UBASH3B, ATG14, IBTK, ZBED3, INPP5J, EMILIN1, CALM3, CDKN1A, SMAD6, PRR5L, SIRT2, DNAJC10, CAMK2N2, SPRED2, NLRP12, SFRP1, KLHL31, PPARG,
NTF3, DBNDD1, CDK5RAP3, CIB1, PAK2, CALM2, NLRP2B, PDPK1, PTEN, DBNDD2, TARDBP, FKBP8, SPRY2, PPIA, ZC3H12A, CNKSR3, LRP6, SMCR8, ERRFI1, PAQR3, SAMSN1, TGFB1, MLXIPL, PRKRIP1, LDLRAD4,
ITGB1BP1, SMAD7, PPM1E, TAF7, TRIB3, SNX25, PIP5KL1, PRKAG2, PTPRC, WWTR1, ENPP1, DAB2IP, RTRAF, SIRPA, AKT1, TERF2IP, SEMA4D, GREM1, PPP1R15B, CACTIN, EIF4G1, PID1, CHP1, SFN, ADIPOQ,
SFRP2, AKT1S1, NCK2, QARS1, PYDC1, RASSF2, SLIT2, RB1, C9orf72, PTPN6, RACK1, PRKCD, GSTP1, LYN, TSC2, OCLN, DGKQ, IMPACT, PPEF2, NTRK3, DUSP19, GPD1L, NCK1, PTPN13, PARK7,
PRNP, DMTN, YWHAG, CADM4, PMEPA1, CALM1, CRKL, PRKDC, INSM1, MYADM, HSPB1, DTNBP1, DEPTOR, TARBP2, LRRK2, TRIB2, DVL1, GNAQ, EPHB2, CEP85, FBLN1, LRP1, GSKIP, THY1, NIBAN1,
CORO1C, TRIB1, PPM1F, WARS1, DKK1, IFT54, CEP43, EPHA1, CAV1, ENG, SORD, MEN1, MVP, PRKCZ, CEACAM1, DNAJC3, DMD, NF1, PDE4D, TRIM27, SPRED1, PARD3, CAMK2N1, PRKN, INPP5K

Gene set: negative regulation of protein phosphorylation
Any process that stops, prevents or reduces the rate of addition of phosphate groups to amino acids within a protein. (Gene Ontology, GO_0001933)
Link: http://amigo.geneontology.org/amigo/term/GO_0001933
